Relations of Homo sapiens CHST4 in MSigDB transcription factor motif sets, through Pathway Commons

CHST4 has its expression controlled by BACH2; JUN.